# GOCC_CILIARY_TIP

Organism: Mus musculus
Source: MSigDB 2026.2.Mm, GO cellular component

ciliary tip

Members (53):
Arl6, Tubb5, Cyld, Tubb1, Ift88, Cdkl5, Rp1, Stk36, Bbs9, Lca5, Cilk1, Tgfbr1, Iftap, Slain2, Grin2b, Traf3ip1, Mapk1, Ppp2r3d, Psmd10, Chrna3, Tubb3, Smad4, Myof, Ift52, Vhl,
Inpp5b, Psma6, Rpap3, Tubb4a, Ulk4, Armc9, Mak, Mapk3, Ift122, Tubb2b, Pmm2, Spef1, Vcp, Znrf1, Nphp3, Pawr, Ptk2, Cluap1, Rpgrip1, Kif7, Cfap221, Gli1, Odad3, Jazf1, Nr1h4,
Pdpk1, Gli2, Tubb2a

Exact source: GO:0097542
